Organism: Homo sapiens
Source: Enrichr library BioPlex 2017
Set type: proteins that physically interact with the named protein or belong to its complex
Resource: http://bioplex.hms.harvard.edu/

Genes (23):
- PSMB3 (proteasome 20S subunit beta 3)
- TMC7 (transmembrane channel like 7)
- ODF1 (outer dense fiber of sperm tails 1)
- ATG9A (autophagy related 9A)
- CCDC92 (coiled-coil domain containing 92)
- KDELR1 (KDEL endoplasmic reticulum protein retention receptor 1)
- SLCO6A1 (solute carrier organic anion transporter family member 6A1)
- PSMC4 (proteasome 26S subunit, ATPase 4)
- PSMB7 (proteasome 20S subunit beta 7)
- CCDC74B (coiled-coil domain containing 74B)
- ADRM1 (ADRM1 26S proteasome ubiquitin receptor)
- PSMB9 (proteasome 20S subunit beta 9)
- ZFYVE27 (zinc finger FYVE-type containing 27)
- NALCN (sodium leak channel, non-selective)
- PSMB4 (proteasome 20S subunit beta 4)
- UCHL5 (ubiquitin C-terminal hydrolase L5)
- PSMD5 (proteasome 26S subunit, non-ATPase 5)
- PSMB2 (proteasome 20S subunit beta 2)
- PSMD12 (proteasome 26S subunit, non-ATPase 12)
- PSMC5 (proteasome 26S subunit, ATPase 5)
- PSMD7 (proteasome 26S subunit, non-ATPase 7)
- PSMB1 (proteasome 20S subunit beta 1)
- SLC17A2 (solute carrier family 17 member 2)

Gene set: PSMD11
